RAD51AP2 (Homo sapiens): relations recorded in curated interaction databases

RAD51AP2 interacts with NR3C1 (BioGRID) [PMID 31182584]; RAD51 (BioGRID/HPRD) [PMID 16990250]; ZNF638 (IntAct/BioGRID) [PMID 30021884].